# Integrin Activation (GO:0033622)

Organism: Homo sapiens
Source: Enrichr library GO Biological Process 2026
Set type: genes annotated to a Gene Ontology biological process
Resource: http://www.geneontology.org/

Genes (9):
KRIT1 MZB1 ITGB1BP1 FN1 CXCL12 CX3CL1 FERMT3 FERMT2 COL16A1
